abnormal egg cylinder morphology
Mus musculus (genes given as human orthologs), Harmonizome dataset MPO Gene-Phenotype Associations

any structural anomaly in the transient cup-like structure of the epiblast that consists of a single layer of embryonic cells (Mammalian Phenotype Ontology, MP_0003085)

Link: http://www.informatics.jax.org/searches/Phat.cgi?id=MP:0003085
Set type: phenotype
Association: gene-phenotype associations from phenotyping studies of knockout mice
Measurement: association by various assays depending on phenotype

Genes (38):
- DAB2 (DAB adaptor protein 2)
- APC (APC regulator of Wnt signaling pathway)
- COPS5 (COP9 signalosome subunit 5)
- SMAD2 (SMAD family member 2)
- SUPV3L1 (Suv3 like RNA helicase)
- BPTF (bromodomain PHD finger transcription factor)
- FKTN (fukutin)
- HHEX (hematopoietically expressed homeobox)
- FGFR2 (fibroblast growth factor receptor 2)
- SMAD4 (SMAD family member 4)
- BMPR2 (bone morphogenetic protein receptor type 2)
- FGFR1 (fibroblast growth factor receptor 1)
- HTT (huntingtin)
- LHX1 (LIM homeobox 1)
- SALL4 (spalt like transcription factor 4)
- ZIC3 (Zic family zinc finger 3)
- BRCA1 (BRCA1 DNA repair associated)
- VPS41 (VPS41 subunit of HOPS complex)
- RBBP8 (RB binding protein 8, endonuclease)
- TSIX (TSIX transcript, XIST antisense RNA)
- EOMES (eomesodermin)
- NCAPG2 (non-SMC condensin II complex subunit G2)
- SMARCC1 (SWI/SNF related BAF chromatin remodeling complex subunit C1)
- ACVR1B (activin A receptor type 1B)
- LIMS1 (LIM zinc finger domain containing 1)
- NSD1 (nuclear receptor binding SET domain protein 1)
- PAXIP1 (PAX interacting protein 1)
- DMBT1 (deleted in malignant brain tumors 1)
- COPS2 (COP9 signalosome subunit 2)
- KDM1A (lysine demethylase 1A)
- ARFRP1 (ARF related protein 1)
- EXT2 (exostosin glycosyltransferase 2)
- DSP (desmoplakin)
- PRMT1 (protein arginine methyltransferase 1)
- SOX2 (SRY-box transcription factor 2)
- NLE1 (notchless homolog 1)
- FLCN (folliculin)
- YY1 (YY1 transcription factor)
